Organism: Homo sapiens
Source: Enrichr library Rummagene signatures
Set type: gene sets mined from supplementary tables of open-access papers
Resource: https://rummagene.com/

Labelled up (377):
DCAF4, ATRNL1, NETO1, ANGPT1, BMP5, SUSD3, MAP2, SEPTIN6, NEFM, PRDM1, PITX2, GPD1L, KLF5, KRT18, CR1, HAPLN1, VAMP8, NPR3, NANOGP1, MUC4, CORO2A, NANOG, EDN1, SOX8, PDPN,
AK4P3, USP28, TCF24, MACC1, MICA, DCAF4L2, CDH9, PRKCB, PPP1R14C, COL1A2, CEP126, FAM89A, PGK1, DEPDC7, SAT1, ADAMTS1, CDH1, HAS2, CFAP95, ANGPT2, CXCL6, MEOX1, NANS, PAQR5, EYA4,
FGFBP3, ETS1, THRB, KCNK1, S100A10, OPCML, SLC2A14, OSBPL10, KANK4, FAM162A, FABP3, COBL, INSC, DPP10, TMEM255A, TMEFF2, LYN, FLT1, LAYN, MUC15, ADCYAP1, PAX3, SPINK1, UGT8, TMEM154,
MAOA, RAB3C, CDC50B, BAMBI, GAD1, SGK3, BBS9, SEMA3C, LACTB, NQO1, TSHZ1, BMPER, COLEC12, ERBB3, ANXA2, RBP1, PHLDA2, SULT1C2, ITGA8, VGLL3, ATP6V0D2, CHL1, SEMA3E, EPAS1, MICB,
VAV3, PRKCA, VASH2, FAM162B, SLC35G2, CALB1, SPINK2, SNCA, SCGB3A2, SLC2A3, WNT4, TPD52L1, TNIK, FABP7, ARID5B, LRRC17, GJA3, CLDN11, NEFL, TRPS1, CPVL, TEX15, PLAT, TOX, SGMS2,
ELK3, PDK1, RFLNB, HLA-DQB2, ATF3, LPAR6, FAM114A1, NOG, CPE, CYRIA, ATP8B3, RAB31, PPARGC1A, KLRG2, SLC25A30, EMP1, CNTN1, SLC16A7, FABP5, FABP5P3, LHFPL6, SPP1, C8orf44-SGK3, BDNF, LYSMD2,
BAG2, CALCA, SLC7A5, IFITM1, ADAMTS15, SOX10, ANG, TIFA, JAZF1, CR1L, PLA2G4A, PID1, PYHIN1, ARHGAP6, CHST15, LAMA4, GLT8D2, CNMD, OLFM3, NWD2, HNMT, ATP8B1, DENND2C, ENO1, DTNA,
SOSTDC1, MBNL3, GPM6A, MYOF, ONECUT2, DNER, PAX7, TRIM9, KITLG, SLIT1, SLFN12, FOXC1, OLFML3, TACSTD2, DOCK9, ST8SIA4, SFN, SEC24D, BEX1, DPYD, PDE3A, GALNT3, GUCY1B1, DACT1, RIMBP2,
TNN, DPPA5, CDK6, EDNRA, ARHGAP18, CAV2, SERPINB9, CEBPD, LRRN3, AKR1C3, SELENOP, ITGA9, DHRS2, PROX1, CYP1A1, DLC1, BCL11A, GNG11, MNDA, CHODL, PPIC, CPNE4, PCDH20, SYNPR, IFI30,
MBNL1, SNAP25, PIPOX, PCDH10, SLC39A8, GRHL3, KCTD12, RHOBTB3, GABRB2, ACSL1, COL6A3, TFAP2C, CXCL5, CHAC2, SMARCA2, SLC16A4, MGARP, DUSP5, TWIST1, LY75-CD302, S1PR5, AKR1C4, HLA-DQB1, GPR37, CASP8,
AK4, TRNP1, PLD1, EPB41L3, STC1, CD9, GAP43, RELN, ZYG11A, ELAVL3, L1TD1, ENPP2, NFIA, TNFSF11, SCN4B, TFPI, TFAP2B, GPR160, ACSM3, MCC, PARM1, ADORA2B, SOX9, NQO2, AKR1C2,
TMEM64, GPR155, FAM43A, MNS1, GABRB3, NPY, PDE4D, PYGL, MTCL3, SYTL4, NPTX2, GREM1, EPB41L5, STMN2, RHOB, CYP1B1, RFTN2, GADD45A, GNG4, LRP11, POLR3G, LY75, CDH18, TAC1, SLC8A1,
MYF5, CNRIP1, CLIC6, NR3C1, RORB, DEPTOR, DCC, SLC1A3, NABP1, ENC1, EIF4EBP1, PLCE1, GGCT, SLITRK6, CXCL12, COL5A2, FAM13C, NMNAT2, AKR1C1, MSX2, RGCC, MEF2C, RUNDC3B, CTHRC1, BCHE,
DACH2, BHLHE40, JPH1, TNFRSF11B, CD302, RAB29, SLFN12L, ASXL3, DCAF4L1, EYA1, SLC40A1, GALNT18, SLCO4C1, LGALS3, MSX1, PLAU, RADX, NANOGP8, BACE2, TFAP2A, SNAI2, RBMS3, CDCA7L, MYCN, ITIH5,
FOXD3, TTC29, PCDH9, SLC7A11, LINGO2, RND3, FGD5, ANKH, SFMBT2, PLOD2, AMIGO2, IFITM3, PTN, ESRRG, FBXL16, BEX2, ST8SIA3, MAP3K8, FAM110C, BNIP3, ANXA2P2, SLIT2, S100A11, LRRC4C, FAM241A,
EDNRB, NAV3

Set: PMC3958134-tx400402j Si 004.xlsx-PS up-Unnamed 4
Study: PMC3958134
